Organism: Drosophila melanogaster
Source: FlyBase phenotype annotations (phenotypic class, or the anatomical structure affected)

Genes whose perturbation gives this phenotype (4):
- Axn (Axin): Axn<V72R.KI> (larval stage, somatic clone) PMID:26974125
- lin (lines): lin<unspecified> (somatic clone) PMID:18701548
- Sox15 (Sox box protein 15): Sox15<KG09145> PMID:19176582
- wg (wingless): wg<spd-fg> PMID:19176582

Phenotype: wing hinge primordium
Region of dorsal mesothoracic disc that will develop into the wing hinge. Its boundary is delimited by folds in the third instar disc epithelium.
Identifier: FBbt:00006033
Parent terms: is a primordium; is a cuboidal/columnar epithelium; part of wing disc
